GART (Homo sapiens): relations recorded in curated interaction databases

GART interacts with AAR2 (BioGRID) [PMID 28515276]; ACTA1 (BioGRID) [PMID 35831314]; ADSL (BioGRID) [PMID 26344197]; ADSS2 (BioGRID) [PMID 26344197]; AGR2 (BioGRID) [PMID 30575818]; AHCY (BioGRID) [PMID 35831314]; AIFM1 (BioGRID) [PMID 35831314]; AIMP2 (BioGRID) [PMID 35546148]; AKR1C2 (BioGRID) [PMID 26344197]; ALDH1B1 (BioGRID) [PMID 35831314]; ARF6 (IntAct/BioGRID) [PMID 17353931]; ARFIP1 (BioGRID) [PMID 26344197]; ARHGAP24 (BioGRID) [PMID 36168627]; ARHGEF18 (IntAct/BioGRID) [PMID 32203420]; ARMC5 (BioGRID) [PMID 35687106]; ATIC (BioGRID) [PMID 26344197]; ATL3 (IntAct/BioGRID) [PMID 26496610]; ATXN3 (BioGRID) [PMID 30455355]; BAG5 (BioGRID) [PMID 32850835]; BAP1 (BioGRID) [PMID 35446349]; BIRC3 (BioGRID) [PMID 30948266]; BRCA1 (BioGRID) [PMID 26831064]; BRD4 (BioGRID) [PMID 31239290]; CALCOCO2 (BioGRID) [PMID 33545068]; CARS1 (BioGRID) [PMID 22863883].
GART interacts with CCDC8 (BioGRID) [PMID 24711643]; CD274 (BioGRID) [PMID 32941674]; CDC42 (BioGRID) [PMID 31478661]; CFAP65 (BioGRID) [PMID 26344197]; CFTR (IntAct) [PMID 26618866, 36012204]; CHMP4B (BioGRID) [PMID 31586073]; CHMP4C (BioGRID) [PMID 31586073]; CIC (BioGRID) [PMID 29844126]; CIT (BioGRID) [PMID 31586073]; CNR2 (IntAct/BioGRID) [PMID 31616248]; COX15 (IntAct/BioGRID) [PMID 29128334]; CPOX (BioGRID) [PMID 35831314]; CTNNB1 (BIND) [PMID 15304487]; CTTN (BioGRID) [PMID 35831314]; CUL3 (IntAct/BioGRID) [PMID 21145461, 35563538, 35831314]; CUL5 (IntAct/BioGRID) [PMID 21145461]; CUL7 (BioGRID) [PMID 24711643]; DBN1 (IntAct/BioGRID) [PMID 26496610]; DENND4A (BIND) [PMID 14980218]; DERL1 (BioGRID) [PMID 28137758]; DLD (IntAct/BioGRID) [PMID 29128334]; DLST (IntAct/BioGRID) [PMID 29128334]; DNAJC7 (IntAct/BioGRID) [PMID 26496610, 35831314]; DSP (BioGRID) [PMID 35831314]; E2F4 (BIND) [PMID 15525513, 15782160].
GART interacts with EEF1A1 (BioGRID) [PMID 26344197, 35831314]; EEF2 (BioGRID) [PMID 35831314]; EFTUD2 (BioGRID) [PMID 28515276]; EGLN3 (BioGRID) [PMID 26972000]; EIF4E (BioGRID) [PMID 35831314]; EIF4H (BioGRID) [PMID 26344197]; ELAVL1 (BioGRID) [PMID 19322201]; EP300 (BioGRID) [PMID 30110629]; ESR1 (BIND) [PMID 15304487, 15345050, 16009131]; FAF1 (BioGRID) [PMID 22863883]; FARSB (BioGRID) [PMID 22863883]; FBXO6 (BioGRID) [PMID 22268729]; FBXW7 (BioGRID) [PMID 33658012]; FKBP5 (BioGRID) [PMID 35831314]; FLNA (BioGRID) [PMID 35831314]; FLNB (BioGRID) [PMID 35831314]; FN1 (IntAct/BioGRID) [PMID 19738201]; FOXA1 (BIND) [PMID 16009131]; G6PD (BioGRID) [PMID 35831314]; GABARAPL1 (IntAct) [PMID 20562859]; GRN (IntAct) [PMID 26370502]; GSK3B (BioGRID) [PMID 30711629]; H3-4 (BIND) [PMID 15680324]; H4C1 (BIND) [PMID 15345777]; H4C11 (BIND) [PMID 15345777].
GART interacts with H4C12 (BIND) [PMID 15345777]; H4C13 (BIND) [PMID 15345777]; H4C14 (BIND) [PMID 15345777]; H4C15 (BIND) [PMID 15345777]; H4C16 (BIND) [PMID 15345777]; H4C2 (BIND) [PMID 15345777]; H4C3 (BIND) [PMID 15345777]; H4C4 (BIND) [PMID 15345777]; H4C5 (BIND) [PMID 15345777]; H4C6 (BIND) [PMID 15345777]; H4C8 (BIND) [PMID 15345777]; H4C9 (BIND) [PMID 15345777]; HARS1 (BioGRID) [PMID 35831314]; HCFC1 (BioGRID) [PMID 35831314]; HDAC4 (BioGRID) [PMID 27684187]; HDAC6 (BioGRID) [PMID 35676659]; HEATR6 (BIND) [PMID 16009131]; HIP1R (BioGRID) [PMID 26344197]; HIRIP3 (BioGRID) [PMID 22863883]; HNRNPA1 (BioGRID) [PMID 26344197]; HNRNPA2B1 (BioGRID) [PMID 35831314]; HNRNPDL (BioGRID) [PMID 35831314]; HNRNPH1 (BioGRID) [PMID 35831314]; HNRNPM (BioGRID) [PMID 35831314]; HSPA1A (BioGRID) [PMID 35831314].
GART interacts with HSPA1B (BioGRID) [PMID 35831314]; HSPA4 (BioGRID) [PMID 22863883]; HSPA6 (BioGRID) [PMID 35831314]; HSPA7 (BioGRID) [PMID 35831314]; HSPA8 (BioGRID) [PMID 32687490]; HSPD1 (BioGRID) [PMID 35831314]; IFI16 (BioGRID) [PMID 31665637]; IKBKG (IntAct) [PMID 14743216]; ILF3 (BioGRID) [PMID 35831314]; INPP5K (IntAct/BioGRID) [PMID 28514442, 33961781, 35271311]; JUN (IntAct) [PMID 25609649]; KCTD9 (BioGRID) [PMID 36055981]; KDF1 (BioGRID) [PMID 32239614]; KDM3A (BioGRID) [PMID 26344197]; KDM6B (BioGRID) [PMID 30224337]; KIF14 (BioGRID) [PMID 31586073]; KIF23 (BioGRID) [PMID 31586073]; KPNA2 (BioGRID) [PMID 21988832]; LARP7 (BioGRID) [PMID 26725010]; LGALS9 (BioGRID) [PMID 31995728]; LIMK1 (IntAct/BioGRID) [PMID 32707033]; LMNA (BioGRID) [PMID 35831314]; LRRK2 (IntAct) [PMID 31046837]; MAP1LC3A (IntAct) [PMID 20562859]; MAP3K7 (IntAct/BioGRID) [PMID 32707033].
GART interacts with MAPT (IntAct) [PMID 35063084]; MCM2 (BioGRID) [PMID 25963833]; MED1 (BIND) [PMID 15989967]; MED11 (BIND) [PMID 15989967]; MED19 (BIND) [PMID 15989967]; MED21 (BIND) [PMID 15989967]; MED25 (BIND) [PMID 15989967]; MKRN2 (BioGRID) [PMID 32460013]; MSN (BioGRID) [PMID 35831314]; MST1R (IntAct/BioGRID) [PMID 35384245]; MYC (BioGRID) [PMID 29467282]; MYO19 (IntAct/BioGRID) [PMID 26496610]; NAA40 (BioGRID) [PMID 33916271]; NCBP1 (IntAct/BioGRID) [PMID 26496610]; NDN (IntAct/BioGRID) [PMID 32529326]; NDRG1 (BioGRID) [PMID 26344197]; NES (IntAct/BioGRID) [PMID 26496610]; NR2C2 (BioGRID) [PMID 30463901]; NRBP1 (IntAct/BioGRID) [PMID 32707033]; NTRK1 (BioGRID) [PMID 25921289]; NUPR1 (BioGRID) [PMID 32780723]; OBSL1 (BioGRID) [PMID 31343991]; OGT (BioGRID) [PMID 32994395]; OTUB1 (IntAct) [PMID 26752685]; PADI4 (BIND) [PMID 15345777].
GART interacts with PAGE4 (BioGRID) [PMID 32698014]; PAICS (BioGRID) [PMID 22939629, 26344197]; PDLIM5 (BioGRID) [PMID 35831314]; PFAS (BioGRID) [PMID 26344197]; PHB1 (BioGRID) [PMID 27025967]; PIH1D1 (BioGRID) [PMID 28515276]; PINK1 (BioGRID) [PMID 31300519]; PLEKHA4 (BioGRID) [PMID 31091453]; PLOD1 (BioGRID) [PMID 35831314]; PLOD2 (BioGRID) [PMID 22863883]; PLS3 (BioGRID) [PMID 35831314]; POLR2A (BIND) [PMID 15899964, 16009131]; PPA2 (BioGRID) [PMID 35831314]; PPAT (BioGRID) [PMID 22863883, 26344197]; PPIA (IntAct/BioGRID) [PMID 26496610]; PPP1CB (BioGRID) [PMID 35831314]; PRKAR1A (IntAct/BioGRID) [PMID 31980649, 35831314]; PRKCZ (IntAct/BioGRID) [PMID 32707033]; PRKD1 (IntAct/BioGRID) [PMID 31980649]; PRKD2 (BioGRID) [PMID 30652415]; PRKN (BioGRID) [PMID 32929329, 35256949, 35509820]; PRMT1 (BioGRID) [PMID 34728620]; PSMA4 (BioGRID) [PMID 35831314]; PSMA7 (BioGRID) [PMID 35831314]; PSMD12 (BioGRID) [PMID 35831314].
GART interacts with PXN (IntAct/BioGRID) [PMID 21988832]; QDPR (BioGRID) [PMID 26344197]; RAB1A (BioGRID) [PMID 35831314]; RANBP3 (BioGRID) [PMID 22863883]; RAVER1 (BioGRID) [PMID 26344197]; RBL2 (BIND) [PMID 15525513]; RECQL4 (BioGRID) [PMID 29229926]; RIPK4 (IntAct/BioGRID) [PMID 26972000]; RNF113A (BioGRID) [PMID 35819319]; RO60 (BioGRID) [PMID 22863883]; RPL24 (BioGRID) [PMID 22863883]; RTN4 (BioGRID) [PMID 35271311]; S100A2 (BioGRID) [PMID 35831314]; SAMHD1 (BioGRID) [PMID 22863883]; SAR1B (BioGRID) [PMID 35271311]; SEPHS1 (BioGRID) [PMID 22939629, 26344197]; SERPINH1 (BioGRID) [PMID 35831314]; SET (BioGRID) [PMID 22863883]; SF1 (BioGRID) [PMID 22863883]; SH2D3C (IntAct/BioGRID) [PMID 31980649]; SH3GL3 (IntAct/BioGRID) [PMID 31980649]; SIRT2 (IntAct/BioGRID) [PMID 24981860]; SIRT7 (BioGRID) [PMID 22586326]; SLC16A11 (IntAct) [PMID 28666119]; SNAI1 (BioGRID) [PMID 29331416].
GART interacts with SOAT1 (IntAct/BioGRID) [PMID 29128334]; SP1 (BIND) [PMID 14980218]; SQSTM1 (BioGRID) [PMID 33545068]; STAT6 (BioGRID) [PMID 26344197]; STAU1 (BioGRID) [PMID 30948266]; STIP1 (BioGRID) [PMID 33239621, 35831314]; SUPT5H (BioGRID) [PMID 22863883]; SWAP70 (BioGRID) [PMID 22863883]; TAF1 (BIND) [PMID 15899964]; TATDN1 (BioGRID) [PMID 26344197]; TBCB (BioGRID) [PMID 35831314]; TCP1 (BioGRID) [PMID 35831314]; TEX101 (IntAct/BioGRID) [PMID 30097533]; TGFB1 (BioGRID) [PMID 27684187]; TLN1 (BioGRID) [PMID 35831314]; TP53 (BIND/BioGRID) [PMID 14980218, 32807901]; TRAF6 (BioGRID) [PMID 28024152]; TRIM33 (BioGRID) [PMID 36261009]; TRIM67 (BioGRID) [PMID 36215168]; TXN (BioGRID) [PMID 35831314]; TXNDC5 (BioGRID) [PMID 35831314]; TXNRD1 (BioGRID) [PMID 35831314]; UBA1 (BioGRID) [PMID 35831314]; UBE2M (BioGRID) [PMID 28581483]; UBE3A (BioGRID) [PMID 29511261].
GART interacts with UFL1 (BioGRID) [PMID 32807901]; UGP2 (BioGRID) [PMID 22863883]; VCAM1 (IntAct) [PMID 22623428]; VIRMA (BioGRID) [PMID 29507755]; WARS1 (BioGRID) [PMID 22939629]; WWOX (BioGRID) [PMID 30619736]; XPO7 (BioGRID) [PMID 22863883]; XRCC6 (BioGRID) [PMID 22863883]; ZC3H7A (BioGRID) [PMID 30995489]; ZRANB1 (BioGRID) [PMID 35944360]; ZYX (BioGRID) [PMID 22863883].